Gene list: GEM
Organism: Homo sapiens
Source: Harmonizome dataset Pathway Commons Protein-Protein Interactions
Set type: interacting protein
Association: protein-protein associations from low-throughput or high-throughput protein-protein interaction data
Measurement: association by data aggregation
GTP binding protein overexpressed in skeletal muscle. The protein encoded by this gene belongs to the RAD/GEM family of GTP-binding proteins. It is associated with the inner face of the plasma membrane and could play a role as a regulatory protein in receptor-mediated signal transduction. Alternative splicing occurs at this locus and two transcript variants encoding the same protein have been identified. [provided by RefSeq, Jul 2008] (NCBI Entrez Gene Database, 2669)
Link: http://www.ncbi.nlm.nih.gov/gene/2669

Genes (17):
- NDUFS8 (NADH:ubiquinone oxidoreductase core subunit S8)
- VTN (vitronectin)
- CLEC4G (C-type lectin domain family 4 member G)
- CLDN15 (claudin 15)
- CACNB1 (calcium voltage-gated channel auxiliary subunit beta 1)
- SDHB (succinate dehydrogenase complex iron sulfur subunit B)
- GMIP (GEM interacting protein)
- YBEY (ybeY metalloendoribonuclease)
- BMP1 (bone morphogenetic protein 1)
- PRKCZ (protein kinase C zeta)
- TRIM23 (tripartite motif containing 23)
- YWHAB (tyrosine 3-monooxygenase/tryptophan 5-monooxygenase activation protein beta)
- NDUFAF3 (NADH:ubiquinone oxidoreductase complex assembly factor 3)
- PDLIM7 (PDZ and LIM domain 7)
- APOH (apolipoprotein H)
- RNF7 (ring finger protein 7)
- A2M (alpha-2-macroglobulin)
